# RB1 (RB transcriptional corepressor 1)

Organism: Homo sapiens
Source: ChIP-Atlas target genes
Method: ChIP-seq peaks within 1 kb of the transcription start site, averaged over public experiments; at most 1,000 genes are listed

Genes ranked by mean peak score (1000):
CRYBB2, GBA1, PRIM1, KNTC1, SRSF1, TNRC6A, PAXBP1, ZNF687, PCNA, ELAVL2, WEE1, BAIAP2L2, RBL1, KRTAP9-6, KCNIP4, RAPGEF2, CDKAL1, RAPH1, H2AZ2, SOX5, MTRNR2L8, SLC35F3, ZMYM3, MAGOHB, CLEC12B,
TIPIN, CELF2, CDCA7, NCAPH2, LMF2, PPM1D, CST9, NOLC1, GABRA4, RNF121, LOC100133315, BAZ1B, CHEK1, CXXC4, NAV3, TTC33, CPLX2, EXOSC9, DHX40, SPDYE14, SPDYE10, DUT, TRMT2A, RANBP1, NDP,
TYR, DDX11, TIMELESS, COL6A1, MCM6, E2F3, KDELR1, SLITRK3, NUP155, POLD3, CSTF3, RAB8A, METTL2A, RMI2, CDC7, DNMT1, CMSS1, LOC112694756, MYC, RECQL, GOLT1B, TEX14, RAD51C, MECOM, ITGB3BP,
EFCAB7, SPATA13, MYO9B, HAUS8, TUBA1B, SKA2, PRR11, STX6, BCL9, PDE1A, BASP1, RMI1, HNRNPK, PIM1, PRKDC, MCM4, MLH1, EPM2AIP1, PLA2G7, EMSY, CDK5RAP3, MICU1, SNRPB, COPS3, CNTLN,
CDT1, ARHGAP6, RFC5, WDHD1, SOCS4, USP37, CNOT9, HAUS5, CELF4, POLA2, PDE4B, WHRN, FAM111A, IGSF5, EZH2, INTS5, HOXB13, AGBL3, TAOK2, FLAD1, MCM5, METTL2B, VPS29, RAD9B, FOXN1,
PHYH, PABPC5, ELMOD1, ATAD2, HPS5, GTF2H1, LRRN3, E2F1, UBR7, GON7, RFC1, WDR53, FBXO45, CACNG7, CASP8AP2, BRINP3, GABRA2, HOXC8, MMS22L, DNAJC9, ACTN2, CNTRL, PSMD7, USP32, CDK1,
SIK2, MEIS3, PROX1, CLSPN, LIN52, ALDH6A1, MCM7, AP4M1, SHOX2, GPR180, HDAC6, UMAD1, CACNG2, TBC1D15, MCM3, PSMA1, QRFPR, MZT2A, PPWD1, CENPK, CRACR2A, MDGA1, ELAPOR1, CFAP276, GINS2,
FLI1, LDB2, HNRNPH1, RPS20, KLK14, UBAP2, TPRA1, MCM2, ING4, GABRA3, TTI1, RPRD1B, C5, RFC4, SNX16, FANCL, OR10G9, NEMP1, GMNN, MCM10, GPANK1, CSNK2B, FANCG, RIF1, TTC21B,
GINS3, SLBP, POLR2J3, ESYT1, MTBP, MRPL13, PSMC3IP, UNG, CDC25A, PXMP2, POLE, WT1, HNRNPA1, CBX5, EXO1, YEATS4, SNRPD1, SYNGR4, INTS7, DTL, SRSF2, MFSD11, MCMBP, CEP120, MTRNR2L2,
TRA2B, NOM1, KRR1, SMPD4, MZT2B, NASP, ILF2, ZNF214, ZBTB20, NLRP14, WDR76, PHF5A, ACO2, ZNF462, RFC2, KRTAP23-1, DHTKD1, CDC6, TRIM37, FBL, LAGE3, BCL6, LOC389831, FAM111B, NHLRC2,
DCLRE1A, TONSL, BRIX1, RBFOX3, SIVA1, RAD54L, HMCES, AIFM2, HELLS, ATL3, ACAD9, RMDN3, NUP54, BRWD3, LEMD3, CSAG3, TMEM116, HINT1, ERP29, MTHFD1, DNA2, NUP58, PPP2R2C, TMPO, IL1R2,
GPRC5B, IZUMO2, GFRA1, COMMD4, HIRIP3, HLTF, DMPK, SYCE2, NUP62, IL4I1, ATF5, SLC25A40, DBF4, H4C1, XRCC2, ZSWIM2, KLK10, SUMO1, GDF5, MMUT, CENPQ, CDC5L, NCAPG, FAM241A, ATAD3C,
HAT1, SMC1B, RIBC2, CENPH, FANCI, CC2D1A, BRME1, DPYSL2, H4C15, H4C14, FDXR, FIGNL1, MSH6, PPIG, BRIP1, SRSF7, RYR3, UQCC2, CDK5RAP2, LMNB1, RFX3, NPAS3, NDUFAF6, CCNE2, FCHSD2,
EXOSC2, ZNF367, PNPLA8, TCP1, MRPL18, SRP9, PPAT, PAICS, RPS29, LRR1, HPF1, CHAF1A, TTC23, HBS1L, TATDN3, NSL1, RNF212B, FKBPL, RRM1, UGT3A2, CALU, ADGRG1, ZNF142, PCLAF, BCS1L,
MAMLD1, PARD6B, HAUS4, DSCC1, PPM1E, TMEM258, FEN1, ATAD5, UMPS, CTDSPL2, STRADA, RIPOR2, ZAR1L, BRCA2, SLF1, KIAA0825, TOPBP1, TF, RAD52, METTL17, POLE2, GORASP2, SAXO6, GABPB2, PDS5A,
TRMO, MSRB2, SINHCAF, PMEL, EIF2S1, CDK2, ATP6V1D, PHACTR4, NUP210, TRIM9, HCN3, BUD13, LRRC28, ZFP62, CSF2RB, NOP58, NAA16, MTRF1, POLD1, TK1, HNRNPF, SFR1, CSTF2T, H2BC12, H2AC12,
CFDP1, FHOD1, RBM4B, ZNF718, RAD51AP1, FERRY3, TMEM18, NUCKS1, PPP1R7, PASK, HMGA2, ZNF644, LSM4, CASC3, HSPA2, FANCD2, FANCE, DERL3, RARS2, ORC3, BRCA1, PARP1, GMPS, DLG2, ZNF417,
BANP, EZH1, PDE4DIP, PBLD, HNRNPH3, RANBP3, FAIM, NUP205, FRG1, NUP214, TCF19, CCHCR1, EMP2, KCNIP3, RBSN, GINS1, XRRA1, SPCS2, DNAJA4, MRPL45, NUP160, NPM1, H4C11, SLF2, RAD51D,
NXT1, DHX15, TREX1, NOC3L, ZFYVE19, LRRCC1, DNAJC17, TNR, KCTD13, HILPDA, RBPJ, ZCWPW1, MEPCE, CEP41, SLC1A5, TSLIG1, RBBP4, MED9, ETV1, BLOC1S1, ASF1B, ISOC1, BLM, TYMSOS, TYMS,
USP1, SLX1B, SLX1A, COX18, BOLA2B, BOLA2, SAXO2, EFL1, TFRC, DDX46, UFD1, CDC45, DNAJC21, FAM161A, SLC25A14, RAD51, SVIP, CNPY1, SPATC1L, PPME1, C2CD3, RSU1, CCDC30, SNRPE, SUPT6H,
SDF2, KNOP1, MARVELD3, GTPBP1, AATF, SNRPC, MED17, TNFRSF11B, DDB2, COLEC10, POT1, ACTR1B, MSH5, ALG10, MTRNR2L9, MED26, FUS, TMEM186, PMM2, NUP85, CCT5, ATPSCKMT, DENND2B, HNRNPA2B1, CBX3,
DSN1, S100A13, CHTOP, RABIF, CCDC167, TMEM203, NDOR1, SAP30BP, RECQL5, ACYP1, UTP20, NTAQ1, AP1S1, C19orf48P, NUMA1, LRTOMT, CEP152, SMURF2, SLC25A19, CCKBR, BOLA1, RTEL1, RNPS1, CSTF1, AURKA,
MYNN, TMEM126B, DNAJC1, DCLRE1B, AP4B1, TPM3, SAR1B, PRPF40A, ARL6IP6, TMEM179, CCDC83, TOMM5, TFDP1, PCSK1N, BOLA2-SMG1P6, TUSC1, ZDHHC12, TBC1D5, TMUB2, TAP1, ZSWIM9, XYLB, SYNE2, RTTN, LIG1,
SNRPD3, PRDM7, GUCD1, GGCT, OBI1, DBR1, TMX1, MSH3, DHFR, SERPINA7, NUP107, SF3B4, HNRNPD, CENPM, TTLL5, PAXX, ERG28, CENPS-CORT, CENPS, STYK1, SKP2, RPH3A, LMBRD2, SRSF10, AK2,
CAND1, IQCB1, EAF2, PTRHD1, CENPO, UNC45A, RFWD3, RAB1A, CHAF1B, NUCB2, HMBS, FBXO4, PIGH, H4C8, CDC23, SLC3A2, MATR3, WDR5, LMOD1, CPT2, RNASEH2B, LRRC57, HAUS2, WRN, PURG,
PMM1, BCAS3, MSH2, SUPT16H, SNX5, MGME1, SOX8, LMF1, CNOT10, TBCCD1, ING3, DNAJB11, DCK, NBPF15, FOXS1, RFX1, RAD9A, U2SURP, AP4E1, TFAP4, SMC1A, RIBC1, DONSON, ANP32B, SNRPG,
RNF34, LSM6, ATG16L2, RNASE4, CLN6, ANG, RAD18, PPP6R3, EXOG, STAG1, TRIM33, KLHL32, HTR5A, PLEKHG2, LRP12, AP1M1, CEP131, TOP3A, SMCR8, PLSCR1, TMEM161B, RABGAP1L, E2F7, GLS2, DYNLRB1,
RHOH, RECQL4, RBM14-RBM4, RBM14, LRRC14, PPP1R13L, POLR1G, CCDC137, SF3B2, CBX1, RAF1, NEK11, ASTE1, ZBED8, TXNDC16, H2BC17, H2AC17, GPR137C, YWHAE, SPIDR, SPC24, FOXJ1, RPS6KA5, DGLUCY, TPR,
PIGC, ODR4, LCK, MIS12, DERL2, RPP30, ZNF219, SRSF4, SHCBP1, PHLPP2, MESD, XPC, LSM3, IFT140, CRAMP1, COX8A, SCML1, MTAP, RALGAPA2, PDPR, ATP5F1A, SCAF4, PSMC2, AP3B2, NCOA5,
POLA1, CEP295, CASP2, ATF7IP, MYO5C, ZSCAN29, TUBGCP4, FANCA, MOGS, TCHP, VTA1, RPS13, NMBR, IPO9, FDPS, FBXO5, QSER1, NFIB, YIPF6, PRMT8, QTRT2, CCDC191, KIF2A, MCRIP1, KIFBP,
MTRF1L, PRDM6, BARHL1, CARHSP1, SPPL2A, HNRNPDL, ENOPH1, AHI1, FAM168A, UBL7, CAMTA1, MAP3K6, MBLAC1, VPS45, CDKN2D, SNAP25, SEMA3A, LUC7L2, STK4, RAC1, PELP1, KHDRBS1, CELF5, C1orf53, LMAN2,
DDX23, H4C4, SF3A3, PRPF38A, ORC1, ADCK5, PFDN4, OBSL1, INHA, EPM2A, CEP250, ZNF48, ACBD5, NANP, CTPS1, PRORP, PPP2R3C, ZNF408, HSPA9, GABPB1, ARHGAP1, SNRPA, MROH1, ACTMAP, TMEM41A,
ZNG1E, ATF2, THAP5, S100A4, PHRF1, E2F2, DNAJB9, SPATS2, LTN1, H4C12, FHDC1, INTS4, TRPC1, BAIAP2L1, HNRNPC, BRMS1L, GPR137, PPIA, ANKRD36C, SNRK, RRM2, RGPD2, RGPD1, NFATC2IP, B3GAT3,
TADA1, POLE4, WDR70, SF3B3, RNF227, LRRC45, H3C1, COG4, CENPX, KASH5, ATG16L1, SFXN1, PIGW, MYO19, MGAT1, LCMT2, KMT5C, DERA, MAPDA, LYRM2, ZFPL1, TCF25, CDCA5, ZNF696, RER1,
MORN1, LOC100289561, IL17RB, CHDH, SEPSECS, DZIP3, CIP2A, GOT1, FGGY, RAB5B, PDS5B, MRPL17, MFAP1, GMCL1, NEDD4, TSEN34, MND1, TMEM138, DROSHA, DEK, CYB561A3, C5orf22, TUBD1, TPMT, RPS6KB1,
PTER, PKNOX1, KDM1B, RPA2, KCNH4, TEX15, IGFL2, DESI2, ADAT1, WARS2, POLD2, PMVK, TARS1, VKORC1, TENM2, SV2C, TMEM60, PHTF2, PLCXD1, FOXI1, OAS3, ZNF524, UBE2D3, SP1, SLC11A1,
KIAA1586, FIZ1, NUDT1, MRM2, PARP2, TMEM175, GAK, CAD, RANBP17, C12orf57, STIP1, FAM20B, NDUFB6, SLC36A1, RTN3, DHRS4L2, UHRF1, BNIP1, TADA2A, ACACA, ZNF282, KCTD7, SANBR, RIC8B, NAPEPLD,
CDCA7L, CCP110, SRP54, MAD2L1BP, CCDC15, WDR4, TTLL4, ZNF749, POLQ, DCLRE1C, ARAP1, TOR3A, SLPI, NAF1, CAP1, ADAM15, SRSF3, ZNG1C, NFE2L1, VAC14, C8orf48, ARHGEF5, STT3A, DNTTIP2, FMNL3,
VRK1, VPS26B, NCAPD3, ADSS2, TFB1M, SPECC1, AGTPBP1, SMIM14, PPP1R12B, TCOF1, SENP1, SELENOH, PFKM, NCKIPSD, SRCAP, LOC730183, FGD4, PNKP, KSR2, NBPF11, BARD1, LDHA, CDKN2C, DDT, ZNF595,
HMGB2, ANKRD28, TBX15, CEP63, ANAPC13, HACL1, BTD, TTLL7, RELL1, NOMO2, HNRNPUL1, C2CD5, LRIG3, HSPH1, NUP153, MTRNR2L10, CEP97, DGKH, SCRT2, FEM1C, DCAF15, USP54, DGCR8, SAMD14, CEP55
